GO term: positive regulation of transcription of nucleolar large rRNA by RNA polymerase I
Species: Gallus gallus
Database: Gene Ontology annotations
Description: Any process that activates or increases the frequency, rate or extent of transcription of nuclear large rRNA mediated by RNA polymerase I.
Identifier: GO:1901838
Synonyms: activation of transcription of nuclear rRNA large Pol I transcript; positive regulation of transcription of nuclear large rRNA transcript from RNA polymerase I promoter; positive regulation of transcription of nuclear rRNA large Pol I transcript; up regulation of transcription of nuclear large rRNA transcript from RNA polymerase I promoter; up regulation of transcription of nuclear rRNA large Pol I transcript; up-regulation of transcription of nuclear large rRNA transcript from RNA polymerase I promoter
Parent terms: is a positive regulation of transcription by RNA polymerase I; is a regulation of transcription of nucleolar large rRNA by RNA polymerase I
Regulates: positively regulates nucleolar large rRNA transcription by RNA polymerase I
Aspect: biological process
Evidence codes: IBA biological aspect of ancestor; IEA electronic annotation; ISS sequence or structural similarity

Genes annotated directly (2):
- PWP1 (PWP1 homolog, endonuclein): involved in, IBA; IEA
- NOL11 (nucleolar protein 11): involved in, IEA; ISS

Genes annotated directly: involved in, IEA (5):
DDX11, IPPK, SMARCA4, SMARCB1, MTOR
